CSNK2A1 (Homo sapiens): relations recorded in curated interaction databases (part 2 of 2)

CSNK2A1 interacts with MYB (HPRD) [PMID 11313925]; MYC (BIND/BioGRID/HPRD) [PMID 2663470, 12149649, 30415952, 36424410]; MYCN (BioGRID/HPRD) [PMID 1425701]; MYF5 (HPRD) [PMID 9461343]; MYH9 (BioGRID) [PMID 16186248]; MYO1B (IntAct/BioGRID) [PMID 25852190]; N4BP2L2 (HPRD) [PMID 16977309]; NAA15 (BioGRID) [PMID 30855574]; NACA (BioGRID) [PMID 35271311]; NAF1 (IntAct/BioGRID) [PMID 22113938]; NANOG (BioGRID) [PMID 26687479]; NAP1L1 (BioGRID) [PMID 10764593, 22939629]; NAP1L4 (BioGRID/HPRD) [PMID 10764593, 22939629]; NAPA (IntAct) [PMID 28877994]; NAPG (IntAct) [PMID 28877994]; NCAPD2 (IntAct/BioGRID) [PMID 22113938]; NCBP3 (IntAct) [PMID 26382858]; NCF1 (HPRD) [PMID 11535139]; NCL (IntAct/BioGRID/HPRD) [PMID 8663258, 22113938, 26344197, 30855574, 35271311]; NCOR1 (BioGRID) [PMID 22675025]; NEDD8-MDP1 (BioGRID) [PMID 35271311]; NEIL1 (BioGRID) [PMID 33961781]; NFKBIA (HPRD) [PMID 8622692]; NFKBIB (BioGRID) [PMID 8887627]; NFYA (IntAct/BioGRID) [PMID 25416956, 29892012, 32296183].
CSNK2A1 interacts with NIFK (IntAct/BioGRID) [PMID 27705803, 33961781]; NKAP (IntAct/BioGRID) [PMID 28514442, 32707033, 33961781, 36736316]; NKAPD1 (IntAct/BioGRID) [PMID 26186194, 28514442, 32707033, 33961781, 36736316]; NKRF (BioGRID) [PMID 30855574]; NKTR (IntAct/BioGRID) [PMID 32707033, 33961781, 36736316]; NKX2-5 (HPRD) [PMID 9858576]; NMD3 (IntAct/BioGRID) [PMID 22113938]; NMT1 (IntAct/BioGRID) [PMID 22113938]; NMT2 (IntAct/BioGRID) [PMID 32707033, 35271311]; NOL3 (HPRD) [PMID 12191471]; NOLC1 (IntAct/BioGRID/HPRD) [PMID 7657714, 25852190, 26399832, 29999490, 32707033, 36736316]; NOP53 (IntAct/BioGRID) [PMID 27705803, 28514442, 33961781]; NOP56 (IntAct/BioGRID) [PMID 22113938]; NOP58 (IntAct/BioGRID) [PMID 20797634, 22113938]; NPC1 (BioGRID) [PMID 33144569]; NPM1 (BIND/IntAct/BioGRID) [PMID 15893730, 22113938, 35271311]; NR2C2 (BioGRID) [PMID 30463901]; NR4A1 (BioGRID) [PMID 30224829]; NRF1 (BioGRID) [PMID 23816881]; NRIP1 (BioGRID) [PMID 35271311]; NRP1 (IntAct/BioGRID) [PMID 28514442, 33961781, 34709727]; NSDHL (BioGRID) [PMID 35831314]; NTRK1 (BioGRID) [PMID 25921289]; NUCKS1 (BioGRID) [PMID 35271311, 36736316]; NUP133 (BioGRID) [PMID 36736316].
CSNK2A1 interacts with NUP98 (IntAct/BioGRID) [PMID 22113938]; NUPR1 (BioGRID) [PMID 32780723]; NXF1 (IntAct/BioGRID) [PMID 22113938]; OBSL1 (BioGRID) [PMID 24711643]; OCLN (BioGRID) [PMID 23758859]; OGDHL (BioGRID) [PMID 24486797]; OGT (BioGRID/HPRD) [PMID 10753899, 16434389]; OPTN (BioGRID) [PMID 36736316]; OSBP (IntAct/BioGRID) [PMID 22113938]; OSBPL8 (BioGRID) [PMID 35271311, 36736316]; OTUB1 (BioGRID) [PMID 25872870]; OTULIN (BioGRID) [PMID 35271311]; OVOL2 (BioGRID) [PMID 33961781]; P4HA1 (BioGRID) [PMID 35271311]; P4HA2 (BIND) [PMID 15893730]; P4HA3 (BioGRID) [PMID 33961781]; PABPC1 (BioGRID) [PMID 35271311]; PABPC4 (BioGRID) [PMID 35271311]; PACS1 (IntAct/BioGRID/HPRD) [PMID 14633983, 16977309]; PAF1 (BioGRID) [PMID 22939629]; PAFAH1B1 (BioGRID/HPRD) [PMID 10491172]; PAK1 (HPRD) [PMID 10938077]; PARN (BioGRID) [PMID 36736316]; PAX5 (IntAct/BioGRID) [PMID 32296183]; PAX6 (IntAct/BioGRID) [PMID 32296183].
CSNK2A1 interacts with PAX7 (BioGRID) [PMID 27144531]; PAXIP1 (BioGRID) [PMID 22990118]; PCDH18 (BioGRID) [PMID 36736316]; PCDHGA7 (BIND) [PMID 15893730]; PCGF1 (BioGRID) [PMID 24981860]; PCGF2 (DIP/BioGRID) [PMID 20543829, 24981860]; PCGF3 (IntAct/DIP/BioGRID) [PMID 22325352, 24981860, 25519132, 27705803, 32707033, 33961781 and 2 more]; PCGF5 (IntAct/DIP/BioGRID) [PMID 22325352, 24981860, 25519132, 25852190, 26186194, 27705803 and 5 more]; PCGF6 (IntAct/DIP/BioGRID) [PMID 20543829, 25519132, 28514442, 33961781, 35271311]; PDAP1 (IntAct/BioGRID) [PMID 22113938]; PDCD4 (IntAct/BioGRID) [PMID 22113938]; PDIA6 (IntAct/BioGRID) [PMID 22113938]; PDLIM4 (BIND) [PMID 15893730]; PER2 (IntAct) [PMID 26562092]; PES1 (IntAct/BioGRID) [PMID 28514442, 32707033, 33961781, 35271311, 35831314]; PGK1 (BioGRID) [PMID 30392930]; PGR (HPRD) [PMID 7983041]; PHC1 (IntAct/BioGRID) [PMID 28514442, 33961781]; PHC2 (DIP) [PMID 20543829]; PHF19 (IntAct/BioGRID) [PMID 32296183]; PHGDH (IntAct) [PMID 28877994]; PHRF1 (BioGRID) [PMID 32460013, 33961781]; PIAS1 (BioGRID) [PMID 19217413]; PIH1D1 (BioGRID) [PMID 28515276]; PIK3C3 (BioGRID) [PMID 35271311].
CSNK2A1 interacts with PIK3R1 (BioGRID) [PMID 31635307]; PIN1 (IntAct/BioGRID/HPRD) [PMID 11940573]; PIN4 (HPRD) [PMID 12860119]; PIP4K2A (IntAct/BioGRID) [PMID 26344197, 32707033, 36736316]; PIP4K2B (IntAct/BioGRID) [PMID 32296183, 36736316]; PIP4K2C (BioGRID) [PMID 26344197, 36736316]; PKHD1L1 (DIP) [PMID 20543829]; PLCD3 (BioGRID) [PMID 33961781]; PLEKHA4 (BioGRID) [PMID 31091453]; PLEKHA7 (IntAct) [PMID 28877994]; PLEKHO1 (BioGRID/HPRD) [PMID 10799509]; PML (IntAct/BioGRID/HPRD) [PMID 16873060, 19217413, 20625391, 22406621]; PNN (IntAct/BioGRID) [PMID 22113938, 32707033]; POLR1A (IntAct/BioGRID) [PMID 26399832, 32707033]; POLR1C (BioGRID) [PMID 35271311]; POLR1G (IntAct/BioGRID) [PMID 32707033]; POLR2A (BIND/BioGRID) [PMID 15282296, 15899964, 25252977, 35325203]; POLR2E (IntAct/BioGRID) [PMID 28514442, 33961781]; POLR2F (BioGRID) [PMID 35271311]; POLR2H (BioGRID) [PMID 35271311]; POLR2K (BioGRID) [PMID 35271311]; POLR3A (BioGRID) [PMID 35271311]; POLR3B (BioGRID) [PMID 35271311]; POLR3C (BioGRID) [PMID 35271311]; POLR3E (BioGRID) [PMID 35271311].
CSNK2A1 interacts with POLR3K (BioGRID) [PMID 35271311]; POP1 (BioGRID) [PMID 24778252]; POU4F3 (BIND) [PMID 15893730]; POU6F2 (IntAct/BioGRID) [PMID 32296183]; PPAN (IntAct/BioGRID) [PMID 22113938]; PPIL3 (BioGRID) [PMID 35271311]; PPP1CA (BioGRID) [PMID 26083323]; PPP1R1B (BioGRID/HPRD) [PMID 2557337]; PPP1R2 (HPRD) [PMID 8288648]; PPP1R8 (HPRD) [PMID 9407077]; PRCC (IntAct/BioGRID) [PMID 22113938]; PRDM16 (BioGRID) [PMID 30462309]; PRKACB (IntAct/BioGRID) [PMID 22113938]; PRKCI (IntAct/BioGRID) [PMID 31980649]; PRKCZ (IntAct/BioGRID) [PMID 31980649]; PRKDC (BioGRID) [PMID 22404984]; PRKN (BioGRID) [PMID 35256949, 35509820]; PRNP (BIND/BioGRID/HPRD) [PMID 11062072, 28900035]; PRP4K (BioGRID) [PMID 33961781]; PRPF19 (BioGRID) [PMID 35271311]; PRPF38A (IntAct/BioGRID) [PMID 22113938, 26344197]; PRPF40A (IntAct/BioGRID) [PMID 22113938, 26186194, 28514442, 33961781]; PRPF8 (BioGRID) [PMID 28515276]; PRRC2C (BioGRID) [PMID 35271311]; PSEN2 (BioGRID/HPRD) [PMID 8972483, 27293189].
CSNK2A1 interacts with PSIP1 (IntAct/BioGRID) [PMID 22113938]; PSMA3 (IntAct/BioGRID/HPRD) [PMID 8619999, 22113938]; PSMA4 (BioGRID) [PMID 8619999]; PSME3IP1 (BioGRID) [PMID 29934401]; PTEN (BioGRID/HPRD) [PMID 12297295, 15717329, 25047839, 31685992]; PTK2 (IntAct/BioGRID) [PMID 32707033]; PTPA (HPRD) [PMID 9139659]; PTPN1 (IntAct/BioGRID/HPRD) [PMID 8491187, 9600099]; PTPN14 (IntAct) [PMID 2153075]; PTPN21 (BioGRID) [PMID 27432908, 28675297]; PTPN4 (BioGRID) [PMID 27432908]; PTPRC (HPRD) [PMID 10066810]; PURB (IntAct/BioGRID) [PMID 22113938]; RAB35 (HPRD) [PMID 12972610]; RACK1 (BioGRID) [PMID 35271311]; RAD1 (BioGRID) [PMID 20545769]; RAD18 (BioGRID) [PMID 31076518]; RAD50 (BIND) [PMID 15893730]; RAD51 (BioGRID) [PMID 22325354]; RAD9A (BioGRID) [PMID 20545769]; RAF1 (BioGRID) [PMID 36244648]; RANGAP1 (BioGRID/HPRD) [PMID 16428860]; RARA (BioGRID) [PMID 22113938, 35271311]; RASSF10 (IntAct/BioGRID) [PMID 24366813]; RB1 (BioGRID) [PMID 35271311].
CSNK2A1 interacts with RBBP4 (BioGRID) [PMID 22939629, 35271311, 36736316]; RBBP5 (IntAct/BioGRID) [PMID 27705803, 31076518]; RBBP7 (BioGRID) [PMID 35271311, 36736316]; RBL1 (BioGRID) [PMID 35271311]; RBL2 (BIND/BioGRID) [PMID 10766737, 15525513, 35271311]; RBM10 (IntAct/BioGRID) [PMID 22113938]; RBM14 (DIP) [PMID 25519132]; RBM17 (IntAct/BioGRID) [PMID 22113938]; RBM33 (IntAct/BioGRID) [PMID 22113938]; RBM34 (BioGRID) [PMID 26344197]; RBM39 (IntAct/BioGRID) [PMID 32296183]; RBMX (IntAct/BioGRID) [PMID 22113938]; RCC1 (BioGRID) [PMID 35271311]; RCC2 (BioGRID) [PMID 36736316]; RCOR1 (IntAct/BioGRID) [PMID 32707033, 35271311]; RECQL4 (BioGRID) [PMID 29229926, 34921745]; REL (IntAct/BioGRID) [PMID 32296183]; RELA (IntAct/BioGRID/HPRD) [PMID 10938077, 35271311]; RERE (DIP) [PMID 25519132]; RGS19 (HPRD) [PMID 10760275]; RHOBTB3 (BIND) [PMID 15893730]; RICTOR (BioGRID) [PMID 35271311]; RIN3 (BioGRID) [PMID 32552912]; RING1 (IntAct/DIP/BioGRID) [PMID 20543829, 25519132, 25852190, 27705803, 32707033, 33961781 and 3 more]; RIOK1 (BioGRID) [PMID 29384474, 35271311].
CSNK2A1 interacts with RIOK2 (IntAct/BioGRID) [PMID 22113938]; RIPK1 (IntAct/BioGRID) [PMID 31980649]; RNF11 (BioGRID) [PMID 23751493]; RNF111 (IntAct/BioGRID) [PMID 21516116, 25416956, 29892012, 32707033, 33961781, 36736316]; RNF113A (IntAct/BioGRID) [PMID 28514442, 32460013, 33961781, 36736316]; RNF2 (IntAct/DIP/BioGRID) [PMID 20543829, 21282530, 22325352, 24457600, 25519132, 27705803 and 4 more]; RNF43 (IntAct/BioGRID) [PMID 28514442, 33961781]; RNF7 (BioGRID/HPRD) [PMID 10512750, 12470599, 12748192]; RNGTT (BioGRID) [PMID 27432908]; RNPS1 (IntAct/BioGRID) [PMID 17353931, 26496610, 33961781]; RP9 (BioGRID) [PMID 33961781]; RPAP1 (BioGRID) [PMID 35271311]; RPL10 (BioGRID) [PMID 35271311]; RPL13 (IntAct/BioGRID) [PMID 22113938]; RPL13A (BioGRID) [PMID 35271311]; RPL21 (BioGRID) [PMID 35271311]; RPL22 (BioGRID) [PMID 35271311]; RPL23 (BioGRID) [PMID 35271311]; RPL27 (BioGRID) [PMID 35271311]; RPL27A (BioGRID) [PMID 35271311]; RPL31 (BioGRID) [PMID 35271311]; RPL36A (BioGRID) [PMID 35271311]; RPL4 (BioGRID) [PMID 35271311]; RPL5 (IntAct/BioGRID/HPRD) [PMID 10491318, 22113938]; RPL6 (IntAct/BioGRID) [PMID 22113938, 35271311].
CSNK2A1 interacts with RPL7 (BioGRID) [PMID 35271311]; RPL7L1 (BioGRID) [PMID 35271311]; RPL8 (BioGRID) [PMID 35271311]; RPLP0 (IntAct/BioGRID) [PMID 22113938]; RPLP1 (IntAct/BioGRID) [PMID 22113938, 35271311]; RPN1 (IntAct) [PMID 28877994]; RPRD1B (IntAct) [PMID 28877994]; RPRD2 (IntAct/BioGRID) [PMID 22113938]; RPS10 (BioGRID) [PMID 35271311]; RPS11 (BioGRID) [PMID 35271311]; RPS12 (BioGRID) [PMID 35271311]; RPS14 (BioGRID) [PMID 35271311]; RPS16 (BioGRID) [PMID 35271311]; RPS18 (IntAct/BioGRID) [PMID 22113938, 35271311]; RPS19 (BioGRID) [PMID 35271311]; RPS2 (BioGRID) [PMID 35271311]; RPS20 (BioGRID) [PMID 35271311]; RPS21 (BioGRID) [PMID 35271311]; RPS24 (BioGRID) [PMID 35271311]; RPS25 (BioGRID) [PMID 35271311]; RPS28 (BioGRID) [PMID 35271311]; RPS3 (IntAct/BioGRID) [PMID 22113938, 23188828, 35271311]; RPS3A (BioGRID) [PMID 35271311]; RPS4X (BioGRID) [PMID 35271311]; RPS5 (BioGRID) [PMID 35271311].
CSNK2A1 interacts with RPS6 (BioGRID) [PMID 35271311]; RPS6KA3 (IntAct/BioGRID) [PMID 31980649]; RPS6KB1 (BioGRID) [PMID 16895915]; RPS8 (BioGRID) [PMID 35271311]; RPS9 (BioGRID) [PMID 33961781]; RPSA (IntAct/BioGRID) [PMID 28877994, 35271311]; RRAD (BioGRID/HPRD) [PMID 7876254, 9677319]; RRBP1 (IntAct) [PMID 28877994]; RRP12 (IntAct/BioGRID) [PMID 22113938]; RRP15 (BioGRID) [PMID 35271311]; RRP1B (IntAct/BioGRID) [PMID 22113938]; RRP9 (IntAct/BioGRID) [PMID 22113938]; RSF1 (IntAct/BioGRID) [PMID 22113938]; RSL1D1 (IntAct/BioGRID) [PMID 22113938]; RSPRY1 (IntAct) [PMID 28877994]; RSRC1 (IntAct/BioGRID) [PMID 26186194, 28514442]; RTF1 (IntAct/BioGRID) [PMID 22939629, 32707033, 36736316]; RUVBL1 (BioGRID) [PMID 35271311]; RUVBL2 (BioGRID) [PMID 35271311]; RYBP (IntAct/DIP/BioGRID) [PMID 22325352, 24981860, 25519132, 26186194, 27705803, 28514442 and 4 more]; SAFB (IntAct/BioGRID) [PMID 22113938, 28877994]; SAP30 (BioGRID) [PMID 35271311]; SAP30BP (IntAct/BioGRID) [PMID 22113938, 32707033, 33961781, 36736316]; SART3 (BioGRID) [PMID 35271311]; SAT1 (HPRD) [PMID 8954982].
CSNK2A1 interacts with SCNN1A (BioGRID) [PMID 18981174]; SDC4 (IntAct) [PMID 28877994]; SEC13 (IntAct) [PMID 28877994]; SEC23A (IntAct) [PMID 28877994]; SEC23B (IntAct) [PMID 28877994]; SEC24C (IntAct) [PMID 28877994]; SEC61B (BioGRID) [PMID 35271311]; SEH1L (IntAct) [PMID 28877994]; SEMA7A (IntAct) [PMID 28877994]; SENP3 (BioGRID) [PMID 33961781, 35271311]; SEPHS1 (IntAct) [PMID 28877994]; SEPTIN2 (IntAct/BioGRID) [PMID 22113938, 28877994]; SEPTIN7 (IntAct) [PMID 28877994]; SERBP1 (IntAct/BioGRID) [PMID 22113938, 35271311]; SERPINF1 (HPRD) [PMID 16322471]; SERPINH1 (IntAct) [PMID 28877994]; SET (IntAct) [PMID 17309103, 28877994]; SETD1A (IntAct/BioGRID) [PMID 28877994, 31076518]; SETSIP (BioGRID) [PMID 35271311]; SF1 (IntAct) [PMID 28877994]; SF3A1 (IntAct/BioGRID) [PMID 22113938, 36736316]; SF3B1 (IntAct/BioGRID) [PMID 22113938]; SF3B2 (IntAct/BioGRID) [PMID 22113938, 35271311]; SFMBT1 (IntAct/BioGRID) [PMID 32707033]; SFN (IntAct/BioGRID) [PMID 15778465].
CSNK2A1 interacts with SFPQ (IntAct/BioGRID) [PMID 22113938, 28877994]; SGF29 (IntAct) [PMID 28877994]; SGTA (IntAct) [PMID 28877994]; SH3GL1 (IntAct) [PMID 28877994]; SH3KBP1 (IntAct/BioGRID) [PMID 28877994, 31980649]; SHKBP1 (IntAct) [PMID 28877994]; SHOX (HPRD) [PMID 16325853]; SIM1 (BioGRID) [PMID 21735091]; SIN3A (IntAct/BioGRID) [PMID 17827154, 22939629, 26344197, 32707033, 35271311]; SIPA1L3 (IntAct) [PMID 28877994]; SIRT1 (IntAct/DIP/BioGRID) [PMID 19236849, 19680552, 20439735, 21968188, 34163012]; SIRT7 (BioGRID) [PMID 22586326]; SKP1 (BioGRID) [PMID 35271311, 35831314]; SLBP (IntAct/BioGRID) [PMID 18490441, 27773672, 28877994]; SLC18A2 (HPRD) [PMID 9045708]; SLC22A4 (BIND) [PMID 15893730]; SLC22A5 (BIND) [PMID 15893730]; SLC39A7 (IntAct) [PMID 22317921]; SLC4A1AP (IntAct/BioGRID) [PMID 22113938]; SLIRP (IntAct/BioGRID) [PMID 22113938]; SLMAP (BioGRID) [PMID 35271311]; SLX4 (IntAct) [PMID 19596235]; SMARCA4 (BIND/BioGRID) [PMID 15616580, 30177679]; SMARCAD1 (BioGRID) [PMID 21549307]; SMARCC2 (IntAct/BioGRID) [PMID 22113938].
CSNK2A1 interacts with SMN1 (IntAct) [PMID 28877994]; SMN2 (IntAct) [PMID 28877994]; SMTN (IntAct) [PMID 28877994]; SNAI1 (BioGRID) [PMID 28067227, 35506169]; SNAI2 (IntAct/BioGRID) [PMID 32296183]; SNAPC4 (BioGRID) [PMID 35271311]; SNCA (IntAct/BioGRID/HPRD) [PMID 10617630, 15033366, 19576176]; SNCAIP (BioGRID) [PMID 14645218]; SND1 (IntAct/BioGRID) [PMID 22113938]; SNRK (IntAct/BioGRID) [PMID 32707033]; SNRNP70 (IntAct/BioGRID) [PMID 22113938, 28877994, 29802200]; SNW1 (IntAct) [PMID 28877994]; SNX9 (IntAct/BioGRID) [PMID 28877994, 35271311]; SORBS1 (IntAct) [PMID 28877994]; SORBS2 (IntAct) [PMID 28877994]; SP1 (HPRD) [PMID 9153193]; SPAST (BioGRID) [PMID 35869491]; SPATS2L (IntAct/BioGRID) [PMID 22113938]; SPI1 (BioGRID) [PMID 8632909]; SPIB (BioGRID/HPRD) [PMID 8632909]; SPINT1 (IntAct) [PMID 28877994]; SPP1 (HPRD) [PMID 8663267]; SPTAN1 (IntAct) [PMID 28877994]; SPTBN1 (IntAct/HPRD) [PMID 17088250, 28877994]; SQSTM1 (IntAct/BioGRID) [PMID 22017874, 27846364, 28877994, 33545068].
CSNK2A1 interacts with SRBD1 (BioGRID) [PMID 35271311]; SRC (IntAct/BioGRID) [PMID 21075308, 28877994, 31980649]; SREK1 (BioGRID/HPRD) [PMID 14559993]; SREK1IP1 (IntAct/BioGRID) [PMID 28514442, 33961781]; SRF (BioGRID/HPRD) [PMID 1740119]; SRGAP2 (BioGRID) [PMID 35271311]; SRRM1 (IntAct/BioGRID) [PMID 22113938, 36736316]; SRRM2 (IntAct/BioGRID) [PMID 22113938, 25852190, 28877994, 32707033]; SRRT (IntAct/BioGRID) [PMID 22113938, 28877994]; SRSF10 (IntAct/BioGRID) [PMID 22113938]; SRSF11 (IntAct/BioGRID) [PMID 22113938]; SRSF2 (IntAct/BioGRID) [PMID 22113938]; SSB (IntAct/BioGRID) [PMID 19039329, 22113938]; SSR1 (IntAct) [PMID 28877994]; SSRP1 (IntAct/BioGRID/HPRD) [PMID 15659405, 22113938, 22939629, 25852190, 26344197, 28514442 and 2 more]; SSTR3 (IntAct) [PMID 26617989]; STAC3 (IntAct/BioGRID) [PMID 25416956, 29892012, 32296183]; STIP1 (BioGRID) [PMID 35271311]; STMN1 (BioGRID/HPRD) [PMID 8325880, 8376365]; STOML2 (IntAct) [PMID 28877994]; STON1 (HPRD) [PMID 12107178]; STON2 (IntAct) [PMID 28877994]; STRN (BioGRID) [PMID 35271311]; STUB1 (BioGRID) [PMID 35271311]; STX1A (HPRD) [PMID 10844023].
CSNK2A1 interacts with SUB1 (IntAct/BioGRID/HPRD) [PMID 7809103, 22113938]; SUDS3 (IntAct/BioGRID) [PMID 22113938, 35271311]; SUGT1 (BioGRID) [PMID 19398558, 22869522]; SULF2 (BioGRID) [PMID 33961781]; SUPT16H (IntAct/BioGRID) [PMID 22939629, 25852190, 26344197, 35831314]; SUPT4H1 (BioGRID) [PMID 26344197]; SUPT5H (IntAct/BioGRID) [PMID 22113938, 26344197, 35271311, 35325203]; SUPT6H (IntAct/BioGRID) [PMID 22113938]; SURF6 (IntAct/BioGRID) [PMID 22113938, 27705803]; TAF1 (BIND/BioGRID) [PMID 15899964, 18548200]; TAF1C (IntAct/BioGRID) [PMID 32707033]; TAF1D (IntAct/BioGRID) [PMID 19615732, 32707033]; TAF7 (BIND) [PMID 15893730]; TBCK (IntAct/BioGRID) [PMID 32707033]; TCF7 (BIND) [PMID 15893730]; TCF7L2 (HPRD) [PMID 11711551]; TCOF1 (IntAct/BioGRID) [PMID 26399832, 29999490, 32707033]; TEPSIN (IntAct/BioGRID) [PMID 32296183]; TFAP2A (BioGRID) [PMID 21777522]; TFPT (BioGRID) [PMID 33961781]; TH (HPRD) [PMID 14675149]; THAP1 (IntAct/BioGRID) [PMID 25416956, 29892012, 32296183]; THOC5 (IntAct/BioGRID) [PMID 22113938]; THRAP3 (IntAct/BioGRID) [PMID 22113938, 32707033, 36736316]; TINF2 (BioGRID) [PMID 29581185].
CSNK2A1 interacts with TLE3 (DIP) [PMID 25519132]; TLE5 (IntAct/BioGRID) [PMID 32296183]; TLX1 (IntAct/BioGRID) [PMID 35140242]; TMOD3 (IntAct/BioGRID) [PMID 22113938]; TMPO (IntAct/BioGRID) [PMID 22113938]; TNKS1BP1 (IntAct/BioGRID) [PMID 22113938]; TNP1 (BioGRID) [PMID 20524034]; TOP1 (BioGRID/HPRD) [PMID 2998765]; TOP2A (IntAct/BioGRID/HPRD) [PMID 9804834, 21254166, 22113938, 26344197]; TOR1AIP1 (BioGRID) [PMID 35271311]; TP53 (IntAct/BioGRID/HPRD) [PMID 10747897, 12393879, 12628923, 15358769, 22975381, 23443559 and 3 more]; TP63 (BioGRID) [PMID 12393879]; TP73 (BioGRID) [PMID 25379016]; TRIM16 (HPRD) [PMID 9886053]; TRIM28 (BioGRID) [PMID 35271311]; TRIM41 (IntAct/BioGRID) [PMID 32296183]; TRIM67 (BioGRID) [PMID 36215168]; TRRAP (BioGRID) [PMID 35271311]; TSPY1 (BioGRID/HPRD) [PMID 16426576]; TSPYL1 (IntAct/BioGRID) [PMID 28514442, 32707033, 33961781, 35271311]; TSPYL2 (IntAct/BioGRID) [PMID 32296183, 32707033, 33961781]; TSR1 (BioGRID) [PMID 35271311]; TTBK2 (BioGRID) [PMID 35271311]; TTLL7 (IntAct/BioGRID) [PMID 28514442, 33961781]; TXNIP (BioGRID) [PMID 29378950].
CSNK2A1 interacts with UBAC1 (BioGRID) [PMID 10857748]; UBC (BioGRID) [PMID 16196087]; UBE2A (BioGRID) [PMID 28031328]; UBE2D3 (BioGRID) [PMID 25519132]; UBE2O (BioGRID) [PMID 34921745]; UBE2R2 (HPRD) [PMID 12037680]; UBTF (BioGRID/HPRD) [PMID 7651819]; UPF1 (BioGRID) [PMID 35271311]; UPF3B (BioGRID) [PMID 35271311]; URB2 (BioGRID) [PMID 35271311]; USB1 (BioGRID) [PMID 26186194]; USP13 (BioGRID) [PMID 36612196]; USP24 (IntAct/BioGRID) [PMID 22113938]; USP48 (BioGRID) [PMID 25486460, 33903120]; USP54 (BioGRID) [PMID 35271311]; USP7 (BioGRID) [PMID 22361354, 28418900]; UTP14A (IntAct/BioGRID) [PMID 22113938]; UTP18 (IntAct/BioGRID) [PMID 22113938]; VAMP4 (BioGRID/HPRD) [PMID 14608369]; VDR (HPRD) [PMID 8622969]; VHL (BioGRID) [PMID 15824109, 17936701]; VPS72 (BioGRID) [PMID 35271311]; VSX1 (IntAct/BioGRID) [PMID 26186194, 28514442, 33961781]; VSX2 (IntAct/BioGRID) [PMID 26186194, 28514442]; VTN (HPRD) [PMID 9733784].
CSNK2A1 interacts with WAS (IntAct/BioGRID/HPRD) [PMID 12769847]; WASHC4 (BioGRID) [PMID 26344197]; WDR12 (IntAct/BioGRID) [PMID 32707033, 35271311]; WDR44 (IntAct/BioGRID) [PMID 22113938, 35271311]; WDR48 (IntAct/BioGRID) [PMID 19615732]; WDR5 (IntAct/DIP/BioGRID) [PMID 25519132, 27705803, 33022573, 35271311]; WDR55 (IntAct/BioGRID) [PMID 22113938]; WDR82 (BioGRID) [PMID 36736316]; WEE1 (BioGRID/HPRD) [PMID 16085715, 18560763]; WWOX (BioGRID) [PMID 24550385]; WWP2 (BioGRID) [PMID 31048545]; XK (BioGRID/HPRD) [PMID 9647734]; XKRY (BioGRID) [PMID 9647734]; XPO1 (BioGRID) [PMID 26673895]; XRCC1 (IntAct/BioGRID/HPRD) [PMID 15066279, 15367657, 35271311]; XRCC4 (IntAct/BioGRID/HPRD) [PMID 15385968]; XRCC5 (IntAct/BioGRID) [PMID 20711232]; XRCC6 (IntAct/BioGRID) [PMID 20711232]; XRN2 (IntAct/BioGRID) [PMID 22113938]; YAF2 (IntAct/DIP/BioGRID) [PMID 22325352, 24981860, 25519132, 27705803, 28514442, 32707033 and 3 more]; YBX1 (IntAct/BioGRID) [PMID 22113938]; YEATS4 (BioGRID) [PMID 35271311]; YWHAB (IntAct/BioGRID/HPRD) [PMID 15324660, 17353931, 35271311]; YWHAQ (HPRD) [PMID 14675149]; ZBTB10 (BioGRID) [PMID 35271311].
CSNK2A1 interacts with ZC3H13 (IntAct/BioGRID) [PMID 22113938]; ZC3H15 (IntAct/BioGRID) [PMID 22113938]; ZC3H18 (IntAct/BioGRID) [PMID 29298432, 32707033, 35271311]; ZC3H4 (IntAct/BioGRID) [PMID 32707033, 35325203, 36736316]; ZC3H8 (IntAct/BioGRID) [PMID 22113938]; ZCCHC10 (BioGRID) [PMID 33961781]; ZCCHC17 (IntAct/BioGRID) [PMID 28514442, 33961781]; ZCCHC8 (IntAct/BioGRID) [PMID 32707033]; ZEB1 (BioGRID) [PMID 34462429]; ZEB2 (BioGRID) [PMID 35271311]; ZFC3H1 (IntAct/BioGRID) [PMID 22113938]; ZHX1 (IntAct/BioGRID) [PMID 16169070]; ZMYND8 (IntAct/BioGRID) [PMID 31753913, 32707033, 33961781, 35271311]; ZNF177 (IntAct/BioGRID) [PMID 32296183]; ZNF197 (HPRD) [PMID 8619999]; ZNF217 (IntAct/BioGRID) [PMID 32707033]; ZNF366 (BIND) [PMID 15893730]; ZNF428 (BioGRID) [PMID 35831314]; ZNF440 (IntAct/BioGRID) [PMID 32296183]; ZNF521 (BioGRID) [PMID 32296183]; ZNF558 (IntAct/BioGRID) [PMID 32296183]; ZNF592 (BioGRID) [PMID 33961781]; ZNF608 (DIP) [PMID 25519132]; ZNF609 (DIP) [PMID 25519132]; ZNF670 (IntAct/BioGRID) [PMID 32296183].
CSNK2A1 interacts with ZNF687 (IntAct/BioGRID) [PMID 32707033, 33961781, 35271311, 36736316]; ZNF707 (IntAct/BioGRID) [PMID 26186194, 28514442]; ZRANB1 (BioGRID) [PMID 35944360]; ZRANB2 (IntAct/BioGRID) [PMID 22113938]; ZSCAN25 (IntAct/BioGRID) [PMID 32296183]; ZSCAN5A (IntAct/BioGRID) [PMID 28514442, 33961781]; ZXDA (BioGRID) [PMID 35813202].
CSNK2A1 is in a complex with CSNK2A2 (IntAct/CORUM) [PMID 7768894, 11239457, 11574463, 12396231, 12591939, 14681455]; CSNK2B (IntAct/CORUM) [PMID 7768894, 11239457, 11574463, 12396231, 12591939, 14681455 and 2 more]; HMGB1 (CORUM) [PMID 12591939]; SSRP1 (CORUM) [PMID 11239457]; SUPT16H (CORUM) [PMID 11239457].